ZNF267 (zinc finger protein 267)
Homo sapiens, ChEA3 tissue library, fibroblast

Content: genes co-expressed with the factor in samples of this tissue

Co-expressed genes (300):
G3BP1, ZNF92, PRPF40A, USP37, XRCC2, RIF1, DDX18, C21orf91, ZNF644, ZNF121, GPBP1, HAT1, NUP155, CYCSP29, JMJD1C, BRCA2, SRSF10, SMC3, ZNF695, KRT8P15, KRR1, OTUD6B, ZNF678, GTF2H2, TFAM,
DNTTIP2, NAA15, TEX10, TRA2B, OPHN1, NUDCD1, TIGD1, ZNF43, SUB1, RP5-905H7.7, ALG10, RP11-382A20.3, ADAM32, SRPK1, UBE2D3, PARP8, UBE3A, TMEM167A, BLM, PDCD10, ESCO1, DNAJC10, GCNT2, NPM1, REL,
FRYL, CD2AP, AZIN1, LRRC40, DCP2, AC010970.2, SRSF1, LYPLA1, H1-6, RAB19, WDHD1, FRS2, SLF1, RO60, SNRPE, RP11-255H23.2, SYNE2, PSMA3, MRPL42, SMG1P1, ZNF107, SRSF3, CYCS, CFAP97, ZNF770,
ITPR2, HAUS6, REST, HNRNPH1, AMD1, ZNF833P, HOMER1, LSM5, CASP8AP2, FHIP1A, SRFBP1, TOPORS, CSE1L, PPAT, KIAA1586, ZNF525, SSR3, PNRC2, RAB3IP, RP11-472F14.4, PUS7, HSPD1, BTF3L4, MRPS30, CHD1,
POMK, ABCE1, WNK3, RBM12B, BAZ1A, KIF2A, MED21, MASTL, ZNF451, MAGOHB, CTDSPL2, BCAP29, CEBPZ, KBTBD8, BLTP3B, PTBP3, GRPEL2, SUV39H2, WAPL, CCDC59, BCLAF1, RABGAP1L, GINS1, NFE2L3, NRAS,
ATF7IP, CCT2, TCP1, NUFIP2, RNMT, NOPCHAP1, RIPK2, BRWD1, RP11-15H20.8, RFC1, MARCHF7, TAF4B, VRK1, MSANTD3-TMEFF1, DYNC1LI1, SET, NAA50, RFWD3, LCOR, BZW1, NANOG, RBM12, TGS1, CDC6, GSTCD,
C2orf69, GNA13, RWDD4, RP11-345J4.5, SMARCA5, DTL, PANK3, WRN, ZNF254, HMMR, ZNF519, FAM169A, PPP1CC, HELLS, ZNF675, CCT8, FCRL5, ANAPC1, OR7C1, GMNN, TC2N, HSPA14, ZNF850, ZNF480, ARHGAP42,
RBM27, FNTA, OR5P3, ZNF141, XRCC5, CYB5R4, PDLIM3, TNFSF11, BCAT1, ZNF260, PSMA4, AC005189.6, FERRY3, BACH1, CDC27, RP11-142L1.3, AHCTF1, YES1, NCAPG, ZNF460, KLHL15, SLCO1A2, PTGES3, SMG1P3, NEDD4,
ZNF227, ARL5B, ZNF788P, MIS18BP1, INTU, ARPP19, PALS2, WDR36, TMSB15A, ARL13B, EPB41L4B, SRP9, AGPAT5, SSB, AP3S1, CXADR, PLK4, ORC6, TMEM170A, TRAPPC3L, SMC6, SMG1P2, ATP5MK, TRAV35, PDE4DIPP1,
ADGRV1, PDK3, PRMT3, CHML, YEATS4, GPN3, TMEM212, RESF1, SOX3, PRSS44P, ANKRD12, CEP57L1, FOXO1, ZNF730, PAIP2, KATNBL1, ZNF845, ZNF708, PPIP5K2, LTN1, H2BC6, CD99P1, LIN9, SELENOI, UGGT2,
PWWP2A, SMG1, RPE, POLR3G, OLA1, KNTC1, SKIL, TMEM161B, DCPH1, RP11-331F4.1, POU2F1, ZNF551, MIS12, FBXO5, NBN, ABRACL, RTKN2, WDR75, NET1, METTL5, ACTR3, HTR2C, RPL23AP40, VBP1, H2AZ1,
LRPPRC, MCM10, ZNF562, CAPZA2, ORC4, H2BC8, GRB7, UBA6, VMP1, OR51E1, STK17B, GAB4, ZNF484, BRIP1, TRIB1, UBLCP1, AGPS, CYCSP44, CWF19L2, FRK, PUS7L, CENPU, HDAC2, ZIC5, OSTC
